# parathyroid gland development

Organism: Rattus norvegicus
Source: Gene Ontology annotations
Aspect: biological process
Evidence codes: IEA electronic annotation; ISO sequence orthology

The process whose specific outcome is the progression of the parathyroid gland over time, from its formation to the mature structure. The parathyroid gland is an organ specialised for secretion of parathyroid hormone.

Genes annotated directly (3):
- Foxi3 (forkhead box I3): involved in, ISO
- Tbx1 (T-box transcription factor 1): involved in, ISO
- Gcm2 (glial cells missing transcription factor 2): acts upstream of or within, ISO | involved in, IEA; ISO

Genes annotated directly: acts upstream of or within, ISO (5):
Crkl, Gata3, Hoxa3, Pax1, Tgfbr1

Identifier: GO:0060017
Parent terms: is a gland development; part of endocrine system development
